Disease: combined or isolated pituitary hormone deficiency 8
Species: Homo sapiens
Database: Alliance of Genome Resources disease annotations
Description: A combined pituitary hormone deficiency that has material basis in heterozygous mutation in the ROBO1 gene on chromosome 3p12.
Identifier: DOID:0061018
Synonyms: Combined Pituitary Hormone Deficiency 8; CPHD8
Parent terms: is a autosomal dominant disease; is a combined pituitary hormone deficiency
Evidence codes: IAGP association of genotype and phenotype

Associated genes (1):
- ROBO1 (roundabout guidance receptor 1): implicated, IAGP
